negative regulation of relaxation of smooth muscle
Sus scrofa, Gene Ontology annotations

Any process that stops, prevents or reduces the frequency, rate or extent of relaxation of smooth muscle.

Identifier: GO:1901081
Synonyms: down regulation of relaxation of smooth muscle; down regulation of smooth muscle relaxation; down-regulation of relaxation of smooth muscle; down-regulation of smooth muscle relaxation; downregulation of relaxation of smooth muscle; downregulation of smooth muscle relaxation
Parent terms: is a negative regulation of relaxation of muscle; is a regulation of relaxation of smooth muscle
Regulates: negatively regulates relaxation of smooth muscle
Aspect: biological process
Evidence codes: IEA electronic annotation

Genes annotated directly (1):
- GRK2 (G protein-coupled receptor kinase 2): involved in, IEA
